# H3K9me3 H9

Organism: Homo sapiens
Source: Enrichr library Epigenomics Roadmap HM ChIP-seq
Set type: genes marked by a histone modification in a cell type, from ChIP-seq
Resource: http://www.roadmapepigenomics.org/

Genes (284):
DIO3, RFPL3, TC2N, GRIA3, APEX2, FOLH1, MIR221, OR2L5, NUDT10, FABP6, AKR1D1, GPR174, UBE2QL1, ARHGAP39, DACH2, KIR2DS4, PSG6, ZNF449, ZNF280D, SPACA5B, DCAF8L1, SRPX, RANBP17, CLEC9A, OR2L2,
HOXD10, VGLL1, SSX8P, EIF4E, ZC4H2, SOWAHD, RLIM, OR2T29, FOLH1B, RP2, OR2T5, SCGB1C1, YIPF6, TCEANC, XCR1, OR8K3, ARMCX5, UPRT, NDUFA1, BRS3, KIR2DL1, OR2M3, SSX5, OR1J1, AIFM1,
KIR2DP1, ESX1, PGLYRP2, EFHC2, OR5AS1, MAGEB1, MAGEH1, TREX2, KIR2DL3, CEACAM4, MIR500A, OR2L3, PRSS38, MIR362, MC3R, MOSPD1, OR2M2, MKRN3, NUDT11, TAF9B, GPRASP2, KIR2DS2, LCE1F, CALCA, HNRNPH2,
PCDHGA6, FRG2C, SPRY3, OR4L1, DHX40, PSG3, FOXO4, SNX16, USP51, MCHR1, BPIFA2, KIR3DL2, MCTS1, SSX4B, PCSK1N, KIR3DL3, HOXA6, FAAH, CDR1, RFPL2, NXF3, LCE6A, RBM3, VN1R3, KLHL13,
MAGEB6B, DMRT2, KLF8, TIMM17B, DCTN4, TOMM22, SSX4, TEX11, CMAHP, OR5D14, SSX6P, LCE1B, SATL1, OR2L8, SLURP1, SSX3, KIAA1210, TCEAL5, SSX2, CDC27, KIR2DL4, MIR105-1, KIF2B, ARHGAP6, ZFYVE27,
HUWE1, CMA1, OR1J4, TEX13B, LDOC1, SSX7, EGFL6, OTUD6A, NKAP, OR1C1, RPL36A, HMGN5, CACNA1F, OR2T4, ACTRT1, RFPL4A, SCGB1C2, CEACAM3, CYP2F2P, SASH3, DCAF12L1, PDZD11, CBR1, PEG10, BEND2,
F8, TARM1, KIR2DL5B, ARMCX5-GPRASP2, GABRA3, DCAF8L2, OR14A16, CDKL5, DCAF4L2, PCDHGA5, OR2T1, HRNR, OR4S2, DLX3, RDH16, NLRP5, OR4C6, ARMCX4, SNORD82, KIR2DS1, SSX2B, SH2D1A, ZNF182, MAGEB2, PLAC1,
MYO1H, CSF2RA, CYP2F1, MEFV, MAGEB18, FAM3A, PCDHGA7, OR4K15, HTR1A, CYP17A1, KIR2DL2, SSX9P, FRG2B, SGCE, MIR323A, SSX1, MAGEB4, OR2M7, NT5DC3, MIR758, KIR2DS5, LAMP2, KLHL34, OR4B1, KIR3DL1,
PCDHGA1, OR1B1, CASP2, PRLH, REM1, TEX28, MIR218-2, TIMP1, OGT, KIR3DS1, PCDHGA11, FLNA, PSG1, LPAR4, DUSP21, ATP1B4, HSPA2, PQBP1, TKTL1, CEACAM1, DNASE1L1, CEACAM5, HAUS7, ARHGEF6, MIR105-2,
SCML2, PSG4, OR7G3, HEPH, GPR180, FRG2, OR14L1, ITM2A, YY2, SPACA5, OR5D18, PSG8, SULT1C4, CEACAM6, SULT1C3, RNF130, NONO, ILKAP, SLC45A2, ZDHHC15, IL9R, OR1M1, DCAF12L2, OR1J2, DCAF4,
DCAF4L1, TCEAL8, OR1F2P, APPBP2, OR1F1, FAH, OR2M5, OR4X2, TMEM185B, XIST, PSG7, ARHGEF9, MIR380, LCE1E, NLGN3, ERCC6L, MIR1197, VN1R2, MAGED1, KIR3DP1, LCE1C, FANK1, PSG9, MAGEB6, SLC13A3,
RFPL4AL1, KIR2DS3, CEACAM7, MEG3, MIR500B, KIR2DL5A, RFPL1, ARMCX3, ATRX
